DNA-binding transcription factor activity
Caenorhabditis elegans, Gene Ontology annotations

A transcription regulator activity that modulates transcription of gene sets via selective and non-covalent binding to a specific double-stranded genomic DNA sequence (sometimes referred to as a motif) within a cis-regulatory region. Regulatory regions include promoters (proximal and distal) and enhancers. Genes are transcriptional units, and include bacterial operons.

Identifier: GO:0003700
Synonyms: DNA binding transcription factor activity; gene-specific transcription factor activity; sequence-specific DNA binding transcription factor activity
Parent terms: is a transcription regulator activity
Child terms with annotated genes: DNA-binding transcription factor activity, RNA polymerase II-specific (403); DNA-binding transcription activator activity (50); DNA-binding transcription repressor activity (16); ligand-modulated transcription factor activity (64)
Aspect: molecular function
Evidence codes: IBA biological aspect of ancestor; IDA direct assay; IEA electronic annotation; IMP mutant phenotype; IPI physical interaction; ISS sequence or structural similarity; NAS non-traceable author statement; TAS traceable author statement

Genes annotated directly (55):
- aha-1 (Aryl hydrocarbon receptor nuclear translocator homolog): enables, IDA PMID:19632181; IEA
- atf-7 (Transcription factor atf-7): enables, IEA; ISS PMID:20369020
- atfs-1 (Stress activated transcription factor atfs-1): enables, IEA; ISS PMID:20188671
- ceh-10 (Homeobox protein ceh-10): enables, TAS PMID:7789259
- ceh-13 (Homeobox protein ceh-13): enables, IEA; ISS PMID:10068646
- ceh-17 (Homeobox protein ceh-17): enables, TAS PMID:10887091
- ceh-18 (Homeobox protein ceh-18;POU domain protein): enables, IEA; ISS PMID:7958868
- ceh-28 (Homeobox protein ceh-28): enables, ISS PMID:18161854
- ceh-32 (Homeobox protein ceh-32): enables, ISS PMID:11476572
- ceh-33 (Homeobox protein ceh-33): enables, ISS PMID:11476572
- ceh-43 (Homeobox domain-containing protein;Homeobox protein ceh-43): enables, ISS PMID:11747075
- ceh-6 (Homeobox protein ceh-6): enables, IEA; ISS PMID:11171402
- ceh-8 (Homeobox domain-containing protein;Homeobox protein ceh-8): enables, ISS PMID:2571091
- cep-1 (Transcription factor cep-1): enables, IDA PMID:11696333; IDA PMID:18627611; IEA
- cnd-1 (Neurogenic differentiation factor 1): enables, ISS PMID:10976055
- daf-12 (Nuclear hormone receptor HR3;Nuclear hormone receptor family member daf-12): enables, IDA PMID:15611047; IEA
- daf-16 (Forkhead box protein O): enables, IDA PMID:22922647; IEA
- egl-18 (Putative transcription factor egl-18): enables, IEA; ISS PMID:11532911
- egl-38 (Paired box protein 5 homolog): enables, ISS PMID:9374390
- egl-43 (Zinc finger protein egl-43): enables, IDA PMID:32203506; IEA; ISS PMID:8224840
- elt-2 (Transcription factor elt-2): enables, IMP PMID:14573471; IEA
- end-3 (GATA-type domain-containing protein): enables, IEA; ISS PMID:12142026
- eor-1 (C2H2-type domain-containing protein;Zinc finger protein): enables, ISS PMID:12130541
- fax-1 (Nuclear hormone receptor family member fax-1): enables, IDA PMID:18179707; IEA
- fkh-2 (Forkhead box protein fkh-2): enables, IMP PMID:17510633; IEA
- flh-1 (FLYWCH transcription factor 1): enables, IPI with lin-4 PMID:18794349; IBA
- ham-2 (Zinc finger protein ham-2): enables, ISS PMID:17322398
- hif-1 (Hypoxia-inducible factor 1;PAS domain-containing protein): enables, IDA PMID:19632181
- hizr-1 (High zinc activated nuclear receptor protein): enables, IMP (part of intracellular zinc ion homeostasis) PMID:28095401; IEA; IBA
- hlh-1 (Myoblast determination protein 1 homolog): enables, IDA PMID:19632181
- hsf-1 (Heat shock transcription factor hsf-1): enables, IMP (happens during response to heat) PMID:26759377; IEA; IBA; ISS PMID:15611166
- ldb-1 (LIM domain-binding protein 1;LIM interaction domain-containing protein): enables, IDA PMID:10993673
- lim-4 (LIM/homeobox protein lim-4): enables, ISS PMID:10421632
- lim-6 (LIM/homeobox protein lim-6): enables, ISS PMID:10068647
- lin-11 (Protein lin-11): enables, ISS PMID:1970421
- lin-26 (Transcription factor lin-26): enables, ISS PMID:7956818
- lin-48 (Transcription factor ovo-like homolog lin-48): enables, ISS PMID:11532910
- mxl-3 (Protein mxl-3): enables, IDA PMID:19632181; IBA
- nhr-28 (Nuclear hormone receptor family member nhr-28): enables, NAS PMID:15983867; IEA; IBA
- nhr-6 (Nuclear hormone receptor family member nhr-6): enables, IDA PMID:20506374; IEA
- nhr-67 (Nuclear hormone receptor family member nhr-67): enables, IDA PMID:18179707; IEA
- pop-1 (Protein pop-1): enables, IDA PMID:15935762; ISS PMID:7585963
- sbp-1 (Processed sterol regulatory element binding protein sbp-1): enables, IDA PMID:19632181
- sex-1 (Steroid hormone receptor family member cnr14): enables, IEA; ISS PMID:9823896
- skn-1 (BZIP domain-containing protein;Protein skinhead-1): enables, NAS PMID:1547503; IEA
- tbp-1 (TATA-box-binding protein): enables, IDA PMID:8415761
- tbx-2 (T-box protein 2): enables, IEA; ISS PMID:7774921
- tbx-8 (T-box transcription factor tbx-8): enables, NAS PMID:15066124; IEA
- tbx-9 (T-box transcription factor tbx-9): enables, NAS PMID:15066124; IEA
- ttx-1 (Homeobox protein ttx-1): enables, IDA PMID:21350017; IEA
- unc-130 (Forkhead box protein unc-130): enables, IEA; ISS PMID:11018016
- unc-4 (Homeobox protein unc-4): enables, IMP PMID:7904971; ISS PMID:1347150
- vab-15 (Homeobox protein vab-15): enables, TAS PMID:11333230
- vab-3 (Paired box protein 6 homolog): enables, ISS PMID:7659160
- ztf-2 (Zinc finger protein ztf-2): enables, IMP (has input fat-5) PMID:16777607

Genes annotated directly: enables, IEA (334):
end-1, nhr-210, nhr-229, nhr-277, nhr-118, unc-3, nhr-142, nhr-128, nfya-2, fkh-7, sta-1, nhr-31, zip-3, zip-11, nhr-143, nhr-161, nhr-63, ets-4, nhr-252, nhr-2, nhr-153, nhr-201, nhr-51, T27A8.2, nhr-195,
nhr-54, tbx-7, dpr-1, nhr-236, zip-7, nhr-80, nfx-1, nhr-10, crh-2, nhr-226, nhr-230, tbx-36, nhr-133, crh-1, nhr-77, nhr-162, nhr-265, nhr-204, atf-4, fkh-4, nhr-188, nhr-149, tbx-43, dve-1, nhr-192,
nhr-116, tbx-30, nhr-168, nhr-124, nhr-217, nhr-145, nhr-96, nhr-1, C52B9.19, nhr-256, tbx-34, nhr-156, nhr-248, nhr-193, nhr-66, nhr-47, atf-2, nhr-203, nhr-101, ceh-40, nhr-196, lag-1, mab-5, nhr-79, nhr-34,
nhr-36, aptf-3, aptf-1, nhr-207, nhr-49, unc-55, nhr-45, egl-44, nfi-1, nhr-216, aptf-4, zip-8, nhr-214, nhr-55, nhr-35, nhr-97, nhr-56, nhr-170, nhr-218, atf-6, nhr-152, nhr-262, nhr-25, jun-1, nhr-169,
nhr-102, nhr-212, nhr-78, atf-8, nhr-14, nhr-137, lin-39, nhr-243, nhr-121, nhr-134, nhr-258, K04C1.3, zip-5, nhr-182, nhr-167, nhr-181, nhr-111, nhr-183, nhr-255, egl-46, fkh-10, nhr-276, nhr-115, nhr-221, nhr-9,
nhr-8, nhr-260, nhr-23, nhr-184, nhr-155, nhr-272, nhr-123, nhr-85, tbx-31, nhr-270, nhr-26, tbx-39, nhr-88, nhr-98, nhr-159, nhr-241, tbx-42, nhr-3, elt-3, nhr-179, nhr-219, sta-2, ets-5, nhr-59, unc-86,
zip-9, nhr-164, nhr-30, nhr-253, nhr-82, aptf-2, nhr-147, nhr-228, hlh-3, nhr-81, elt-6, nhr-178, nhr-93, nhr-173, xbp-1, nhr-46, elt-7, nhr-148, ets-8, nhr-254, nhr-190, nhr-206, hlh-14, nhr-247, nhr-285,
ceh-20, nhr-72, nhr-17, nhr-39, nhr-18, fkh-9, nhr-138, nhr-223, elt-4, grh-1, nhr-113, nhr-58, nhr-126, nhr-99, nhr-62, nhr-150, nhr-129, nhr-233, nhr-165, lin-1, nhr-154, nhr-234, tbx-41, nhr-268, nhr-172,
nhr-157, nhr-90, zip-2, nhr-189, fos-1, nhr-271, nhr-94, tbx-37, nhr-130, nhr-158, let-381, nhr-267, nhr-76, nhr-89, unc-30, F19F10.1, nhr-213, nhr-73, C34B4.2, nhr-232, daf-19, nhr-132, nhr-197, nhr-15, elt-1,
nhr-281, nhr-22, nhr-274, nhr-187, tbx-11, tbx-32, nhr-103, nhr-202, svh-5, nhr-227, nhr-208, nhr-261, mab-9, nhr-139, sea-1, nhr-64, cebp-1, pha-4, nhr-242, nhr-11, nhr-120, nhr-5, nhr-231, nhr-291, nhr-7,
nhr-27, nhr-251, tbx-40, nhr-174, nhr-222, nhr-186, zip-6, zip-4, nhr-19, nhr-166, nhr-185, nhr-239, ces-2, nhr-177, nhr-38, nhr-52, nhr-175, nhr-21, Y53C10A.15, nhr-50, nhr-119, nhr-127, nhr-60, nhr-264, nhr-209,
nhr-48, nhr-100, nhr-84, nhr-65, nhr-290, nhr-283, nfya-1, nhr-112, nhr-13, pes-1, let-607, nhr-225, fkh-6, nhr-41, nhr-275, nhr-74, cebp-2, nhr-136, nhr-198, nhr-140, nhr-68, nhr-44, fkh-3, rnt-1, tbx-33,
nhr-32, nhr-269, nhr-40, nhr-69, nhr-131, nhr-114, maf-1, nhr-245, nhr-211, tbx-38, mls-1, nhr-4, nhr-171, fkh-8, nhr-91, ets-9, sknr-1, nhr-95, nhr-163, nhr-110, ast-1, ets-7, nhr-106, nhr-257, nhr-61,
nhr-20, elf-1, nhr-141, nhr-180, lin-31, nhr-125, tbx-35, T12G3.2, nhr-37

Genes annotated directly: enables, IBA (24):
- spr-3 (Suppressor of presenilin protein 3)
- row-1 (C2H2-type domain-containing protein)
- sup-37 (C2H2-type domain-containing protein)
- mnm-2 (Zinc finger protein mnm-2)
- mep-1 (MOG interacting and ectopic P-granules protein 1)
- klu-1 (C2H2-type domain-containing protein)
- bcl-11 (C2H2-type domain-containing protein)
- ztf-16 (Zinc finger protein ztf-16)
- ehn-3 (Zinc finger protein ehn-3)
- fezf-1 (C2H2-type domain-containing protein)
- ZK546.5 (C2H2-type domain-containing protein)
- pag-3 (Zinc finger protein GFI1 homolog pag-3)
- klu-2 (C2H2-type domain-containing protein)
- flh-2 (FLYWCH transcription factor 2)
- sdz-12 (Zinc finger protein sdz-12)
- lin-13 (Zinc finger protein lin-13)
- F58G1.2 (C2H2-type domain-containing protein)
- K11D2.4 (C2H2-type domain-containing protein)
- flh-3 (FLYWCH transcription factor 3)
- lsl-1 (C2H2-type domain-containing protein)
- ceh-57 (Homeobox domain-containing protein)
- blmp-1 (B lymphocyte-induced maturation protein 1 homolog)
- tra-4 (Zinc finger protein tra-4)
- F57G12.2 (C2H2-type domain-containing protein;Spt4 domain-containing protein)

Genes annotated directly: enables, IEA; IBA (30):
nhr-87, nhr-176, nhr-92, nhr-86, nhr-238, nhr-286, nhr-104, nhr-70, nhr-122, nhr-237, fkh-5, odr-7, nhr-43, nhr-146, ceh-60, nhr-12, nhr-108, mxl-1, nhr-199, myrf-1, nhr-205, nhr-273, nhr-57, nhr-135, nhr-16,
nhr-53, nhr-71, myrf-2, nhr-109, nhr-42

Complexes and other annotated entities (1):
- myrf-1-myrf-2 complex: enables, NAS PMID:28441531

Further genes annotated to more specific terms (199):
hlh-31, mxl-2, ahr-1, efl-1, ztf-29, unc-98, dsc-1, npax-3, eyg-1, syd-9, sma-2, dmd-9, lin-22, ceh-31, dcp-66, dpl-1, sdc-1, klf-1, pros-1, nob-1, dmd-5, spr-4, klf-3, sox-2, sptf-3,
ceh-54, gmeb-2, ceh-63, Y37E11B.1, mls-2, ceh-2, vab-7, lin-29, tab-1, mef-2, pal-1, hlh-4, C34H4.5, ztf-1, hlh-15, ceh-45, mab-31, ceh-36, C04F5.9, hlh-11, ceh-19, pqm-1, hlh-26, lim-7, dac-1,
cog-1, ztf-14, ttx-3, sox-4, egrh-3, ceh-62, ceh-27, sma-3, mec-3, gmeb-3, hlh-28, ceh-100, nfyc-1, spe-44, ceh-37, T26A8.4, pat-9, ceh-87, ref-1, daf-5, hlh-12, cdc-5L, gmeb-1, ceh-14, hlh-30,
hlh-19, dmd-7, klf-2, ceh-1, ceh-21, ztf-17, ceh-5, hlh-13, ceh-7, snai-1, sem-2, hinf-1, hlh-32, ceh-9, ccct-1, egrh-1, T07D10.3, cec-10, ztf-28, ztf-6, ztf-25, che-1, ham-1, ztf-27, ces-1,
btbz-2, cky-1, F26A10.2, pax-3, hnd-1, daf-14, ceh-38, zfh-2, lin-14, gei-3, ceh-74, hlh-29, tra-1, ceh-49, ceh-24, egl-5, nfyb-1, sox-3, zgpa-1, dmd-6, unc-120, ztf-3, ceh-12, hlh-16, mab-3,
lsy-27, egl-13, ceh-53, pzf-1, unc-39, med-1, daf-3, C09F5.3, ceh-34, let-391, lst-5, ceh-23, pax-2, dmd-10, ztf-15, zfp-3, duxl-1, ceh-22, ceh-30, ceh-51, ceh-48, alr-1, ceh-39, daf-8, zag-1,
npax-2, pha-2, pax-1, ref-2, hlh-25, mml-1, egrh-2, ceh-88, M03D4.4, zfp-2, sprp-4, odd-1, scrt-1, hlh-8, unc-62, hlh-27, hlh-17, hlh-10, dmd-8, C27A2.7, plp-1, sma-9, dmd-4, ceh-16, lin-32,
sem-4, mdl-1, sptf-2, F56D1.1, gldi-8, php-3, H16D19.3, sma-4, hlh-6, ceh-99, unc-42, hbl-1, med-2, R10E4.11, C41D11.3, ceh-44, irx-1, plp-2, efl-3, efl-2, szy-5, hlh-2, ztf-23, ngn-1
